Gene list: Mycobacterium Abscessus
Species: Homo sapiens
Database: Enrichr library Rare Diseases GeneRIF Gene Lists
Set type: genes associated with a disease
Resource: https://www.ncbi.nlm.nih.gov/gene/about-generif

Genes (16):
- CFTR (CF transmembrane conductance regulator)
- CLEC7A (C-type lectin domain containing 7A)
- CXCL8 (C-X-C motif chemokine ligand 8)
- HLA-A (major histocompatibility complex, class I, A)
- HLA-B (major histocompatibility complex, class I, B)
- HLA-DRB1 (major histocompatibility complex, class II, DR beta 1)
- HMOX1 (heme oxygenase 1)
- IFNGR1 (interferon gamma receptor 1)
- IL12RB1 (interleukin 12 receptor subunit beta 1)
- NLRP3 (NLR family pyrin domain containing 3)
- SERPINA1 (serpin family A member 1)
- SLC11A1 (solute carrier family 11 member 1)
- SQSTM1 (sequestosome 1)
- SYK (spleen associated tyrosine kinase)
- TLR1 (toll like receptor 1)
- TLR2 (toll like receptor 2)
